Phenotype: male fertility reduced
Species: Caenorhabditis elegans
Database: WormBase phenotype annotations
Description: Males exhibit a reduction in the production of new individuals owing to defects in sperm competence and/or function compared to control animals.
Identifier: WBPhenotype:0000863
Parent terms: is a male fertility variant; is a fertility reduced
Child terms with annotated genes: male sterile (34)

Genes whose perturbation gives this phenotype (27):
- che-3 (Cytoplasmic dynein 2 heavy chain 1): (allele) WBPaper00000214
- comp-1 (Protein kinase domain-containing protein): (allele) WBPaper00059171
- swm-1 (Serine protease inhibitor swm-1): (allele) WBPaper00027081
- him-1 (Structural maintenance of chromosomes protein 1): (allele) WBPaper00000179
- prg-1 (Piwi-like protein 1): (allele) WBPaper00031903
- him-6 (RecQ-like DNA helicase blm-1): (allele) WBPaper00000179
- him-2: (allele) WBPaper00000179
- inpp-5K (Inositol polyphosphate 5-phosphatase): (allele) WBPaper00035231
- him-3 (HORMA domain-containing protein): (allele) WBPaper00000179
- xpf-1 (DNA repair endonuclease XPF): (allele) WBPaper00000179
- F37E3.6: (allele) WBPaper00059171
- C06H2.7 (F-box domain-containing protein): (allele) WBPaper00036214
- him-7: (allele) WBPaper00000179
- eri-3 (Reverse transcriptase domain-containing protein): (allele) WBPaper00000495
- him-8 (C2H2-type domain-containing protein): (allele) WBPaper00000179
- unc-86 (Transcription factor unc-86): (allele) WBPaper00000179
- vab-3 (Paired box protein 6 homolog): (allele) WBPaper00000214
- folt-1 (Folate transporter 1): (allele) WBPaper00036214
- che-2 (WD_REPEATS_REGION domain-containing protein): (allele) WBPaper00000214
- daf-10 (Intraflagellar transport protein 122 homolog): (allele) WB:WBVar00143964
- him-4 (EGF-like domain-containing protein;Ig-like domain-containing protein): (allele) WBPaper00000179
- mus-101 (BRCT domain-containing protein): (allele) WB:WBVar00000351
- fer-1 (C2 domain-containing protein;Sperm vesicle fusion protein fer-1): (allele) WBPaper00000495
- fer-6: (allele) WBPaper00000495
- him-5 (High Incidence of Males (increased X chromosome loss)): (allele) WBPaper00000179; (allele) WBPaper00000565
- cgh-1 (ATP-dependent RNA helicase cgh-1): (RNAi) WBPaper00004905
- mib-1 (RING-type domain-containing protein): (allele) WBPaper00000495

Further genes annotated to more specific terms (26):
acaa-2, C17D12.19, dcr-1, egl-8, ego-1, hmg-1.2, ife-1, let-1, let-23, lin-27, mab-23, mdt-6, nhr-23, R10H10.3, sacy-1, spe-11, spe-13, spe-26, spe-4, spe-42, spe-45, spe-49, spe-8, spe-9, vab-10,
zyg-3
